Organism: Homo sapiens
Source: Orphanet rare diseases and associated genes

Associated genes (1):
- IGH (immunoglobulin heavy locus): part of a fusion gene, PMID:1554798

Disease: B-lymphoblastic leukemia/lymphoma with t(5;14)(q31.1;q32.3)
Identifier: ORPHA:585948
Parent terms: is a B-lymphoblastic leukemia/lymphoma with recurrent genetic abnormality
